Organism: Homo sapiens
Source: Enrichr library Enrichr Users Contributed Lists 2020
Set type: gene lists contributed by users
Resource: https://maayanlab.cloud/Enrichr

Genes (91):
- SCAMP5 (secretory carrier membrane protein 5)
- PODXL (podocalyxin like)
- PAK2 (p21 (RAC1) activated kinase 2)
- HOXC11 (homeobox C11)
- SCRG1 (stimulator of chondrogenesis 1)
- PDE6C (phosphodiesterase 6C)
- LYZL2 (lysozyme like 2)
- GAL (galanin and GMAP prepropeptide)
- TMED3 (transmembrane p24 trafficking protein 3)
- P4HA2 (prolyl 4-hydroxylase subunit alpha 2)
- ITGBL1 (integrin subunit beta like 1)
- OXNAD1 (oxidoreductase NAD binding domain containing 1)
- CSNK1G2 (casein kinase 1 gamma 2)
- AR (androgen receptor)
- SAR1B (secretion associated Ras related GTPase 1B)
- TEAD4 (TEA domain transcription factor 4)
- SFRP1 (secreted frizzled related protein 1)
- POU2F1 (POU class 2 homeobox 1)
- ERGIC1 (endoplasmic reticulum-golgi intermediate compartment 1)
- LPO (lactoperoxidase)
- ACRV1 (acrosomal vesicle protein 1)
- KCNA10 (potassium voltage-gated channel subfamily A member 10)
- DDB1 (damage specific DNA binding protein 1)
- PTMA (prothymosin alpha)
- ZFPM2 (zinc finger protein, FOG family member 2)
- GMDS (GDP-mannose 4,6-dehydratase)
- SLC7A8 (solute carrier family 7 member 8)
- NOP2 (NOP2 nucleolar protein)
- CADM2 (cell adhesion molecule 2)
- DNAH17 (dynein axonemal heavy chain 17)
- TUBA3C (tubulin alpha 3c)
- NHLRC2 (NHL repeat containing 2)
- CTRB2 (chymotrypsinogen B2)
- UBE2G2 (ubiquitin conjugating enzyme E2 G2)
- HSPA2 (heat shock protein family A (Hsp70) member 2)
- CYB5R1 (cytochrome b5 reductase 1)
- POLR2G (RNA polymerase II subunit G)
- NFX1 (nuclear transcription factor, X-box binding 1)
- ACVR1 (activin A receptor type 1)
- MAGI3 (membrane associated guanylate kinase, WW and PDZ domain containing 3)
- FRAT2 (FRAT regulator of Wnt signaling pathway 2)
- LITAF (lipopolysaccharide induced TNF factor)
- DOCK1 (dedicator of cytokinesis 1)
- FABP4 (fatty acid binding protein 4)
- USP29 (ubiquitin specific peptidase 29)
- STEAP2 (STEAP2 metalloreductase)
- KCTD8 (potassium channel tetramerization domain containing 8)
- SLC25A13 (solute carrier family 25 member 13)
- TYMS (thymidylate synthetase)
- MRGPRX3 (MAS related GPR family member X3)
- VPS39 (VPS39 subunit of HOPS complex)
- AKT3 (AKT serine/threonine kinase 3)
- AQP3 (aquaporin 3 (Gill blood group))
- SMAGP (small cell adhesion glycoprotein)
- AHSG (alpha 2-HS glycoprotein)
- HOXA7 (homeobox A7)
- DHX37 (DEAH-box helicase 37)
- CTRB1 (chymotrypsinogen B1)
- GLG1 (golgi glycoprotein 1)
- LYZL1 (lysozyme like 1)
- TCFL5 (transcription factor like 5)
- ZNF260 (zinc finger protein 260)
- TMEM154 (transmembrane protein 154)
- ARPC3 (actin related protein 2/3 complex subunit 3)
- MRGPRX2 (MAS related GPR family member X2)
- AFF4 (ALF transcription elongation factor 4)
- NPFFR2 (neuropeptide FF receptor 2)
- SLC2A10 (solute carrier family 2 member 10)
- ITIH5 (inter-alpha-trypsin inhibitor heavy chain 5)
- NOBOX (NOBOX oogenesis homeobox)
- TEAD3 (TEA domain transcription factor 3)
- CUEDC2 (CUE domain containing 2)
- CBX6 (chromobox 6)
- ZNF397 (zinc finger protein 397)
- CHM (CHM Rab escort protein)
- DUSP26 (dual specificity phosphatase 26)
- DCUN1D4 (defective in cullin neddylation 1 domain containing 4)
- SHANK1 (SH3 and multiple ankyrin repeat domains 1)
- NELL2 (neural EGFL like 2)
- PROCA1 (protein interacting with cyclin A1)
- ANGEL1 (angel homolog 1)
- KLHDC4 (kelch domain containing 4)
- CPSF4 (cleavage and polyadenylation specific factor 4)
- MRGPRX4 (MAS related GPR family member X4)
- CYP11A1 (cytochrome P450 family 11 subfamily A member 1)
- VGLL4 (vestigial like family member 4)
- ODF2L (outer dense fiber of sperm tails 2 like)
- TM4SF1 (transmembrane 4 L six family member 1)
- TUBA3D (tubulin alpha 3d)
- TMEM41A (transmembrane protein 41A)
- MORN4 (MORN repeat containing 4)

Gene set: Sigma Lentivirus shRNA Library Hits p value > 0.05
